# N-Acetyltryptamine

Organism: Homo sapiens
Source: Probes & Drugs

Targets (11):
- AMPC: biochemical pActivity 6.65
- BLM (BLM RecQ like helicase): biochemical pActivity 8.35
- CYP1A2 (cytochrome P450 family 1 subfamily A member 2): biochemical pActivity 4.8
- CYP2C19 (cytochrome P450 family 2 subfamily C member 19): biochemical pActivity 5.0
- KMT2A (lysine methyltransferase 2A): biochemical pActivity 4.35
- LMNA (lamin A/C): biochemical pActivity 5.25
- MEN1 (menin 1): biochemical pActivity 4.35
- MTNR1A (melatonin receptor 1A): biochemical pActivity 6.38
- MTNR1B (melatonin receptor 1B): biochemical pActivity 7.19
- PKM (pyruvate kinase M1/2): biochemical pActivity 5.6
- TSHR (thyroid stimulating hormone receptor): biochemical pActivity 5.3
